PA700 complex (human)
Homo sapiens, Enrichr library CORUM

Set type: subunits of a protein complex or assembly
Resource: http://mips.helmholtz-muenchen.de/genre/proj/corum/

Genes (20):
- LOC643668
- LOC652826
- PSMC2 (proteasome 26S subunit, ATPase 2)
- PSMC3 (proteasome 26S subunit, ATPase 3)
- PSMC5 (proteasome 26S subunit, ATPase 5)
- PSMC6 (proteasome 26S subunit, ATPase 6)
- PSMD1 (proteasome 26S subunit, non-ATPase 1)
- PSMD10 (proteasome 26S subunit, non-ATPase 10)
- PSMD11 (proteasome 26S subunit, non-ATPase 11)
- PSMD12 (proteasome 26S subunit, non-ATPase 12)
- PSMD13 (proteasome 26S subunit, non-ATPase 13)
- PSMD14 (proteasome 26S subunit, non-ATPase 14)
- PSMD2 (proteasome 26S subunit ubiquitin receptor, non-ATPase 2)
- PSMD3 (proteasome 26S subunit, non-ATPase 3)
- PSMD4 (proteasome 26S subunit ubiquitin receptor, non-ATPase 4)
- PSMD5 (proteasome 26S subunit, non-ATPase 5)
- PSMD6 (proteasome 26S subunit, non-ATPase 6)
- PSMD7 (proteasome 26S subunit, non-ATPase 7)
- PSMD8 (proteasome 26S subunit, non-ATPase 8)
- PSMD9 (proteasome 26S subunit, non-ATPase 9)
